Organism: Mus musculus
Source: Gene Ontology annotations
Aspect: molecular function
Evidence codes: IDA direct assay; IEA electronic annotation; ISO sequence orthology; ISS sequence or structural similarity

Genes annotated directly (9):
- Gck (glucokinase): enables, IEA; ISS; ISO
- Hkdc1 (hexokinase domain containing 1): enables, IEA
- Slc2a3 (solute carrier family 2 (facilitated glucose transporter), member 3): enables, ISS; ISO
- Pygl (liver glycogen phosphorylase): enables, IEA; ISO
- Hk3 (hexokinase 3): enables, IEA
- Hk2 (hexokinase 2): enables, IEA; ISO
- Gys1 (glycogen synthase 1, muscle): enables, ISO; IEA
- Hk1 (hexokinase 1): enables, IEA; ISO
- Slc2a8 (solute carrier family 2, (facilitated glucose transporter), member 8): enables, IDA PMID:10821868

Genes annotated directly: enables, ISO (5):
G6pd2, Ugp2, G6pdx, Gys2, Gyg1

GO term: D-glucose binding
Binding to D-enantiomers of glucose.
Identifier: GO:0005536
Parent terms: is a monosaccharide binding
